Organism: Homo sapiens
Source: miEAA, GO Annotations indirect mature

microRNAs (3):
hsa-miR-16-5p, hsa-miR-769-5p, hsa-miR-92a-3p

microRNA set: Rix1 complex (GO:0097344)
